Organism: Homo sapiens
Source: miEAA, GO Annotations indirect mature

microRNAs (22):
- hsa-miR-101-3p
- hsa-miR-1193
- hsa-miR-1976
- hsa-miR-200a-3p
- hsa-miR-200b-3p
- hsa-miR-200c-3p
- hsa-miR-2392
- hsa-miR-378a-5p
- hsa-miR-4511
- hsa-miR-4537
- hsa-miR-4731-3p
- hsa-miR-4789-5p
- hsa-miR-4801
- hsa-miR-5694
- hsa-miR-582-5p
- hsa-miR-640
- hsa-miR-6790-3p
- hsa-miR-6821-3p
- hsa-miR-6843-3p
- hsa-miR-6848-3p
- hsa-miR-6878-3p
- hsa-miR-95-5p

microRNA set: negative regulation of antigen processing and presentation of endogenous peptide antigen via MHC class I (GO:1904283)
